# STXBP6

Organism: Homo sapiens
Source: Enrichr library BioPlex 2017
Set type: proteins that physically interact with the named protein or belong to its complex
Resource: http://bioplex.hms.harvard.edu/

Genes (13):
ALS2, ATG7, NAPA, NAPG, SNAP23, STX12, STX1A, STX3, STX4, STX6, STX7, STX8, VTI1B
